GOBP_CELL_ACTIVATION_INVOLVED_IN_IMMUNE_RESPONSE
Mus musculus, MSigDB 2026.2.Mm, GO biological process

cell activation involved in immune response

Exact source: GO:0002263

Members (337):
6030468B19Rik, Abl1, Abr, Ada, Adam10, Adora2b, Adora3, Aicda, Anxa1, Anxa3, Ap1g1, Apbb1ip, Aplf, App, Ascl2, Atad5, Batf, Bcl3, Bcl6, Bcr, Brd2, Brd4, Btk, Cbl, Ccl19,
Ccl3, Ccr2, Ccr6, Ccr7, Cd160, Cd177, Cd180, Cd19, Cd244a, Cd28, Cd300a, Cd40, Cd40lg, Cd46, Cd69, Cd74, Cd81, Cd84, Cdh17, Cdr2, Ceacam1, Chga, Clcf1, Clec4d, Clec4e,
Clec7a, Clnk, Cmtm7, Coro1a, Cracr2a, Crhr1, Cx3cr1, D6Wsu163e, Ddrgk1, Dll1, Dnase1, Dnase1l3, Dock10, Dock11, Dock2, Dysf, Eif2ak4, Enpp1, Enpp3, Entpd7, Eomes, Ep300, Ercc1, Exo1, Exosc3,
Exosc6, F2rl1, Fcer1a, Fcer1g, Fcgr4, Fer, Fes, Fgl2, Fgr, Foxf1, Foxp3, Gab2, Gadd45g, Gapt, Gata1, Gata2, Gata3, Gbf1, Gkn2, Gm13271, Gm13275, Gm13276, Gm13283, Gm42742, Gnai1,
Gnaq, Gpr15lg, Gpr183, Grn, Grp, H2-DMb1, H2-DMb2, H2-M3, Havcr2, Hlx, Hmces, Hmgb1, Hmox1, Hspd1, Icam1, Icosl, Ifi35, Ifna1, Ifna11, Ifna12, Ifna13, Ifna14, Ifna15, Ifna16, Ifna2,
Ifna4, Ifna5, Ifna6, Ifna7, Ifna9, Ifnab, Ifnb1, Ifne, Ifng, Ifnk, Ighe, Ighm, Il10, Il12a, Il12b, Il12rb1, Il12rb2, Il13, Il13ra2, Il18, Il18r1, Il2, Il21, Il23a, Il27,
Il27ra, Il33, Il4, Il4ra, Il6, Il6ra, Irf1, Irf4, Irf8, Irf9, Itfg2, Itgal, Itgam, Itgb2, Itgb2l, Itm2a, Jak2, Jak3, Jmjd1c, Kars1, Kctd9, Kit, Kmt2a, Kmt5b, Kmt5c,
Lamp1, Lbp, Lcp1, Lef1, Lfng, Lgals1, Lgals3, Lgals8, Lgals9, Lig4, Lilrb4a, Loxl3, Lrp1, Ly9, Lyn, Lypd10, Lypd11, Mad2l2, Malt1, Mdk, Men1, Mfng, Milr1, Mir181b-1, Mir181b-2,
Mir301, Mir326, Mlh1, Mrgprb1, Mrgprb2, Mrgprx2, Ms4a2, Msh2, Msh6, Mtor, Muc19, Myb, Myd88, Myo1f, Nbn, Nckap1l, Ndfip1, Nfkbid, Nfkbiz, Nkg7, Nkx2-3, Nlrp3, Nmi, Notch2, Nr4a3,
Nsd2, Opa1, Otud5, Parp3, Paxip1, Pck1, Pcyt1a, Pdpk1, Pf4, Phf14, Pi4k2a, Pla2g3, Plcg2, Plcl2, Pld2, Plxna1, Pms2, Pou2af1, Pram1, Prkce, Prkcz, Psen1, Psen2, Ptafr, Ptk2b,
Ptpn6, Ptprc, Pycard, Rab27a, Rab44, Rabgef1, Rac2, Rag2, Rara, Rasgrp1, Rc3h1, Rc3h2, Relb, Rif1, Ripk2, Rnf168, Rnf8, Rora, Rorc, Rps6, Sanbr, Sbno2, Scn11a, Scnn1b, Sema4a,
Sema6d, Sh2d1b1, Shld1, Shld2, Shld3, Slamf1, Slamf6, Slc11a1, Slc15a4, Slc18a2, Slfn2, Smad7, Snap23, Snx4, Socs5, Sphk2, Spi1, Spn, St3gal1, Stat3, Stat4, Stat5a, Stat6, Stx11, Stx4a,
Stxbp1, Stxbp2, Stxbp3, Sucnr1, Supt6, Swap70, Syk, Tac1, Taok3, Tbx21, Tcim, Tfrc, Tgfb1, Ticam1, Tlr4, Tmem98, Tnf, Tnfaip3, Tnfsf13, Tnfsf18, Tnfsf4, Trem2, Trex1, Trp53, Trp53bp1,
Tsc1, Tyrobp, Unc13d, Ung, Vamp2, Vamp8, Xbp1, Xrcc4, Ywhaz, Zbtb7b, Zc3h12a, Zfp35
